Gene set: decreased ige level
Species: Mus musculus (genes given as human orthologs)
Database: Harmonizome dataset MPO Gene-Phenotype Associations
Description: less than normal immunoglobulin class E level (Mammalian Phenotype Ontology, MP_0002492)
Link: http://www.informatics.jax.org/searches/Phat.cgi?id=MP:0002492
Set type: phenotype
Association: gene-phenotype associations from phenotyping studies of knockout mice
Measurement: association by various assays depending on phenotype

Genes (55):
POU2AF1, TNFRSF13B, NFATC1, CCR4, NFIL3, IL2RG, C3AR1, IL33R, SHARPIN, CD40, IL5, PTGDR2, ICOSLG, IL4R, IL13, IGHD, ITFG2, SWAP70, VIPR2, REL, PLA2G10, LILRB4, HOXC4, CCR6, IL33,
TRIP10, IL4, MMP9, CARD11, FNIP1, STAT6, SH2D1A, F2RL1, ICOS, CHI3L1, IGHM, IFNG, BATF, IL21R, LTBR, MAP3K8, NFKB1, CD40LG, IL13RA1, IL6, CD19, IL17A, HMGN5, FPR2, FYN,
MAP3K14, IL17RB, ECM1, HRH4, LTB4R
